GO term: nucleoside transmembrane transporter activity
Species: Dictyostelium discoideum
Database: Gene Ontology annotations
Description: Enables the transfer of a nucleoside, a nucleobase linked to either beta-D-ribofuranose (ribonucleoside) or 2-deoxy-beta-D-ribofuranose, (a deoxyribonucleotide) from one side of a membrane to the other.
Identifier: GO:0005337
Parent terms: is a nucleobase-containing compound transmembrane transporter activity; is a carbohydrate derivative transmembrane transporter activity
Aspect: molecular function
Evidence codes: IBA biological aspect of ancestor; IEA electronic annotation

Genes annotated directly (3):
- DDB_G0283439 (equilibrative nucleoside transporter family protein): enables, IEA; IBA
- DDB_G0281513 (equilibrative nucleoside transporter family protein): enables, IEA; IBA
- DDB_G0281515 (equilibrative nucleoside transporter family protein): enables, IEA; IBA
